# endothelial cell

Organism: Sus scrofa
Source: TISSUES (Jensen lab), knowledge channel; confidence from 1 to 5
Aspect: BrendaTissueOBO

The main type of cell found in the inside lining of blood vessels, lymph vessels, and the heart.

Genes annotated directly (1):
- EDN1 (endothelin 1): confidence 4, UniProtKB-RC

Identifier: BTO:0001176
Parent terms: part of endothelium; part of heart; part of blood vessel endothelium
